Organism: Caenorhabditis elegans
Source: WormEnrichr library RNAi Phenotypes WormBase 2018
Set type: genes associated with a phenotype

Genes (19):
- fah-1 (Fumarylacetoacetase)
- nol-6 (Nucleolar protein 6)
- thn-3 (pseudo)
- ubl-5 (Ubiquitin-like protein 5)
- thn-1 (Pathogenesis-related protein 5-like)
- cyp-13A4 (Putative cytochrome P450 CYP13A4)
- prg-1 (Piwi-like protein 1)
- sbp-1 (Processed sterol regulatory element binding protein sbp-1)
- hrpa-1 (Heterogeneous nuclear ribonucleoprotein A1)
- mdt-15 (Mediator of RNA polymerase II transcription subunit 15)
- hsf-1 (Heat shock transcription factor hsf-1)
- fat-6 (Delta(9)-fatty-acid desaturase fat-6)
- thn-2 (Pathogenesis-related protein 5-like)
- fat-7 (Delta(9)-fatty-acid desaturase fat-7)
- sna-1 (Small Nuclear RNA (snRNA) Associated protein)
- rsks-1 (Ribosomal protein S6 kinase beta)
- hars-1 (Histidine--tRNA ligase)
- cyp-13A5 (Putative cytochrome P450 CYP13A5)
- ifg-1 (MIF4G domain-containing protein)

Gene set: fertility reduced WBPhenotype:0001384
